Transcription factor: ZNF441 (zinc finger protein 441)
Species: Homo sapiens
Database: ChEA3 tissue library, innate immunity
Content: genes co-expressed with the factor in samples of this tissue

Co-expressed genes (300):
TET1 HACE1 IFT172 MTX3 CNTNAP3B ZFP14 SCRN3 FAM117B FER CLCN3 RORA ZNF354C HEMK2 DYNC2LI1 SEPTIN7 TBC1D19 ZFP30 SNAPC3 MATR3 SANBR RFTN2 CDH8 TMEM106B ANKRD26 SP4
NPHP1 TLCD5 CEP290 SLC30A9 TRIM23 EXOC5 ZNF415 CEP97 AKAP9 MIGA1 KLF12 ATRX HLTF DDX6 TNKS USP47 RALGPS2 ZNF558 SNPH ZNF292 MACROD2 ZNF385D DHX40 OGA ZNF334
ZKSCAN1 BCL11B ZNF25 TSPAN6 ERC2 LRRC7 PLEKHG1 RSBN1 LANCL1 DZIP3 SPAST SCAI ZFHX4 CPLANE1 TAFA1 LRRC49 ZNF197 COPG2 TRPC1 CLASP1 NCBP2 FBXO45 ZNF181 SFT2D3 ZNF608
ZC3H6 RP11-382A20.3 AP3B2 CDKN1B KIF3A DDHD2 ZNF84 KLHL42 KLHL28 RNF20 ZNF827 COL19A1 ZNF678 CETN3 ACBD5 KLHL7 GPR137C KAT6B EGLN1 ANKRD6 TTC3 SYNDIG1 PCDH15 SERINC1 NSD3
IFT38 NR3C2 SETBP1 MAGI2 GAB1 XKR4 FAM13C ARMCX4 TP53BP1 KLHL9 LSM11 RFX3 ZNF532 ELAPOR2 FZD3 ARL10 PREPL NF1 RCN2 PTK2 HMGN1 RNF157 SOX4 CASD1 UBE3A
ST8SIA1 CASC3 TMTC4 BOD1L1 PREX2 PDZRN3 PJA2 PALS2 MYT1 RALGPS1 QKI LSM14A LNPK ZNF772 EPM2AIP1 SCRN1 ARHGEF9 PNMA8A KIF21A FNBP1L SMARCC2 PSIP1 RUFY3 SCAMP1 ZNF606
MLF1 PDE3A CLASP2 GPRASP3 WDR17 ABAT ZNF711 FAT3 FLRT3 NKAPD1 WNK3 EBF1 HNRNPDL RAD17 ZC3H13 ZNF260 CHD7 TMEM14A SLC12A2 SCN3B CNPY4 NBEA MARCHF6 CAPN7 ZNF74
RABGAP1 FRRS1L ERC1 FAM161A FIGN RSF1 ARGLU1 KMT2A MYT1L MYEF2 CCDC191 IFT81 RFX4 SHROOM3 GABRB3 PRPF40B FOXP2 MORN4 ANKRD12 EFCAB7 TM2D3 NFIA TMEM47 LIPG MBOAT2
ABCA3 TOX MAP3K9 AKT3 PPP1R9A PCYT1B CDK14 DACH1 AKAP6 ZBTB18 PCDHB2 ATCAY LRATD1 DOCK7 GRIA3 LRRN3 PAK3 UACA WNT3 AP2B1 LRCH2 ZNF12 TMEFF1 STOX2 ANKRD50
AFDN RP11-114H7.1 GPC2 SRCIN1 LRP2 RBM6 VGLL3 SOX9 TCAF1 BBS2 BICD1 ELAVL2 MTCL1 KATNAL1 CCDC112 MID1 DENND5B JRKL KIF1B PPFIA2 PPP1R3C RUNX1T1 SOX11 MAGI1 CTNND2
NAPB GOLGA2P10 KAZN TMCC1 SGCB TOX3 MAP9 CLVS2 NEO1 EPHA4 ASXL3 NOVA2 PDS5B PCMTD1 LRRC4C UFSP2 NTRK2 RAB3C PAX3 CNTN4 GRIA4 ADGRB3 VANGL2 ABI2 GPM6B
AUTS2 ZIC3 MAP6 CFDP1 DZIP1 SCN1A MAP2 TENM1 RP11-722G7.1 PTPN4 AS3MT ARK2C SCHIP1 TRIM2 CRISPLD1 SBF2 PEG3 FRMD3 PLEKHA8 PDE1C CXXC4 SCN3A CDK5R1 RP3-403A15.5 LSAMP
